GO term: cellular response to amyloid-beta
Species: Homo sapiens
Database: Gene Ontology annotations
Description: Any process that results in a change in state or activity of a cell (in terms of movement, secretion, enzyme production, gene expression, etc.) as a result of a amyloid-beta stimulus.
Identifier: GO:1904646
Synonyms: cellular response to beta-amyloid
Parent terms: is a cellular response to nitrogen compound; is a cellular response to oxygen-containing compound; is a response to amyloid-beta
Aspect: biological process
Evidence codes: IDA direct assay; IEA electronic annotation; IGI genetic interaction; IMP mutant phenotype; ISS sequence or structural similarity

Genes annotated directly (41):
- IGF1 (insulin like growth factor 1): involved in, IGI with IGF1R (occurs in neuron) PMID:22635104
- LGMN (legumain): involved in, IDA (occurs in cerebral cortex neuron) PMID:25326800
- GJA1 (gap junction protein alpha 1): involved in, IEA; ISS (occurs in astrocyte) PMID:26200696
- ABCC1 (ATP binding cassette subfamily C member 1 (ABCC1 blood group)): involved in, IEA; ISS (occurs in astrocyte) PMID:26200696
- IGF1R (insulin like growth factor 1 receptor): involved in, IGI with IGF1 (occurs in neuron) PMID:22635104
- CASP4 (caspase 4): involved in, IMP PMID:15123740
- APP (amyloid beta precursor protein): involved in, IGI with UniProtKB:A0A0R4J0I9, PSEN1 (occurs in smooth muscle cell of the brain vasculature) PMID:23152628; IGI with ComplexPortal:CPX-1134 (occurs in hippocampal neuron; occurs in cerebral cortex neuron) PMID:23921129; IDA PMID:29518356
- CDK5 (cyclin dependent kinase 5): involved in, ISS (causally upstream of positive regulation of protein serine/threonine kinase activity; occurs in hippocampal neuron)
- NGFR (nerve growth factor receptor): involved in, IDA (occurs in neuron; positively regulates neuron apoptotic process) PMID:11927634
- SNX6 (sorting nexin 6): involved in, IGI with RNAcentral:URS00004E0808_9606 (occurs in neuron) PMID:27541017
- LRP1 (LDL receptor related protein 1): involved in, ISS (occurs in smooth muscle cell of the brain vasculature)
- CD36 (CD36 molecule (CD36 blood group)): involved in, IGI with TLR4, TLR6 PMID:20037584
- ATP1A3 (ATPase Na+/K+ transporting subunit alpha 3): involved in, ISS (occurs in hippocampal neuron; happens during fully formed stage; occurs in membrane; causally upstream of negative regulation of P-type sodium:potassium-exchanging transporter activity)
- ADRB2 (adrenoceptor beta 2): involved in, IGI with ComplexPortal:CPX-1070, UniProtKB:P18762 PMID:20395454; IEA
- VCAM1 (vascular cell adhesion molecule 1): involved in, IGI with ITGA4, AGER (occurs in brain microvascular endothelial cell) PMID:11078691
- MIR200A (microRNA 200a): involved in, ISS (occurs in neuron)
- ICAM1 (intercellular adhesion molecule 1): involved in, IDA (occurs in brain microvascular endothelial cell) PMID:11078691
- TYROBP (transmembrane immune signaling adaptor TYROBP): involved in, IDA PMID:23459077
- MIR106B (microRNA 106b): involved in, IDA (occurs in neuron) PMID:27520374
- MIR140 (microRNA 140): involved in, IDA (occurs in neuron) PMID:29253717
- MIR98 (microRNA 98): involved in, IMP (occurs in neuron) PMID:27541017
- GRM5 (glutamate metabotropic receptor 5): involved in, IGI with PRNP (occurs in neuron) PMID:24012003; ISS (occurs in neuron)
- CACNA2D1 (calcium voltage-gated channel auxiliary subunit alpha2delta 1): involved in, IGI with CACNA1A, CACNB1 (causally upstream of positive regulation of voltage-gated calcium channel activity) PMID:21883149
- FCGR2B (Fc gamma receptor IIb): involved in, ISS (occurs in hippocampal neuron; occurs in cerebral cortex neuron) PMID:23921129
- GSK3B (glycogen synthase kinase 3 beta): involved in, ISS (causally upstream of positive regulation of protein serine/threonine kinase activity; occurs in hippocampal neuron)
- TREM2 (triggering receptor expressed on myeloid cells 2): involved in, IEA; ISS (occurs in microglial cell; occurs in hippocampal formation) PMID:29518356
- TLR6 (toll like receptor 6): involved in, IDA PMID:20037584; IGI with TLR4, CD36 PMID:20037584
- ITGA4 (integrin subunit alpha 4): involved in, IGI with VCAM1, AGER (occurs in monocyte) PMID:11078691
- MT-RNR2 (mitochondrially encoded 16S RNA): involved in, IDA PMID:12787071; IDA PMID:19386761
- SYK (spleen associated tyrosine kinase): involved in, IDA PMID:29518356
- PSEN1 (presenilin 1): involved in, IGI with UniProtKB:A0A0R4J0I9, APP (occurs in smooth muscle cell of the brain vasculature) PMID:23152628
- TLR4 (toll like receptor 4): involved in, IDA PMID:20037584; IGI with CD36, TLR6 PMID:20037584
- CACNA1A (calcium voltage-gated channel subunit alpha1 A): involved in, IDA (causally upstream of positive regulation of calcium ion transmembrane transport via high voltage-gated calcium channel) PMID:21883149; IGI with CACNA2D1, CACNB1 (causally upstream of positive regulation of voltage-gated calcium channel activity) PMID:21883149
- PRNP (prion protein (Kanno blood group)): involved in, IGI with GRM5 (occurs in neuron) PMID:24012003; IEA
- MIR146A (microRNA 146a): involved in, IMP (occurs in astrocyte) PMID:20937840
- AGER (advanced glycosylation end-product specific receptor): involved in, ISS (occurs in cortical layer II; occurs in cortical layer III); IEA
- MIRLET7F1 (microRNA let-7f-1): involved in, ISS (occurs in mesenchymal stem cell of the bone marrow)
- FYN (FYN proto-oncogene, Src family tyrosine kinase): involved in, IMP (occurs in neuron) PMID:27520374
- FPR2 (formyl peptide receptor 2): involved in, IDA PMID:11316806; ISS (occurs in microglial cell; occurs in astrocyte); ISS (occurs in neutrophil; occurs in microglial cell)
- EPHA4 (EPH receptor A4): involved in, ISS (occurs in hippocampal neuron); IEA
- CACNB1 (calcium voltage-gated channel auxiliary subunit beta 1): involved in, IGI with CACNA1A, CACNA2D1 (causally upstream of positive regulation of voltage-gated calcium channel activity) PMID:21883149

Genes annotated directly: involved in, IEA (6):
- FOXO3 (forkhead box O3)
- PARP1 (poly(ADP-ribose) polymerase 1)
- EPHB2 (EPH receptor B2)
- LCN2 (lipocalin 2)
- BACE1 (beta-secretase 1)
- TNF (tumor necrosis factor)

Shown not to apply (3):
- GRIN2A (glutamate ionotropic receptor NMDA type subunit 2A): involved in, IGI with GRIN1 PMID:21883149
- NTRK1 (neurotrophic receptor tyrosine kinase 1): involved in, IDA PMID:11927634
- GRIN1 (glutamate ionotropic receptor NMDA type subunit 1): involved in, IGI with GRIN2A PMID:21883149

Complexes and other annotated entities (2):
- Amyloid-beta protein 42 oligomeric complex: involved in, IGI with APP (occurs in hippocampal neuron; occurs in cerebral cortex neuron) PMID:23921129
- TLR4-TLR6 toll-like receptor complex: involved in, IDA PMID:20037584
